# pancreatic epsilon cell differentiation (GO:0090104)

Organism: Homo sapiens
Source: miEAA, GO Annotations indirect mature

microRNAs (2):
hsa-let-7c-5p, hsa-miR-30c-5p
